Organism: Mus musculus
Source: Mouse Genome Informatics, Mammalian Phenotype annotations of single-gene genotypes

Genes whose perturbation gives this phenotype (54):
- Meg3 (maternally expressed 3): Meg3<tm1Kono>/Meg3<+> PMID:19264764
- Jarid2 (jumonji and AT-rich interaction domain containing 2): Jarid2<jumonji>/Jarid2<jumonji> PMID:9376320
- Krt8 (keratin 8): Krt8<tm1Rgo>/Krt8<tm1Rgo> PMID:14576356
- Pzp2 (PZP alpha-2-macroglobulin like 2): Pzp<tm1Vln>/Pzp<tm1Vln> PMID:10487856
- Socs1 (suppressor of cytokine signaling 1): Socs1<tm1Wehi>/Socs1<tm1Wehi> PMID:10490099
- Asah1 (N-acylsphingosine amidohydrolase 1): Asah1<tm1Medin>/Asah1<tm1Medin> PMID:23681708
- Bub1 (BUB1, mitotic checkpoint serine/threonine kinase): Bub1<tm1.1Tvd>/Bub1<tm1.1Tvd> PMID:19117986
- Jun (Jun proto-oncogene, AP-1 transcription factor subunit): Jun<tm1Wag>/Jun<tm1Wag> PMID:8371760
- Gstz1 (glutathione transferase zeta 1 (maleylacetoacetate isomerase)): Gstz1<tm1Pgb>/Gstz1<tm1Pgb> PMID:15277241
- Lif (leukemia inhibitory factor): Lif<tm1Stw>/Lif<tm1Stw> PMID:15702085
- Bcs1l (BCS1 homolog, ubiquinol-cytochrome c reductase complex chaperone): Bcs1l<tm1.1Levp>/Bcs1l<tm1.1Levp> PMID:28424480
- Serpinc1 (serine (or cysteine) peptidase inhibitor, clade C (antithrombin), member 1): Serpinc1<tm1Dwr>/Serpinc1<tm1Dwr> PMID:14592998
- Abcb4 (ATP-binding cassette, sub-family B member 4): Abcb4<tm1Bor>/Abcb4<tm1Bor> PMID:7977654
- Timp3 (tissue inhibitor of metalloproteinase 3): Timp3<tm1Rkho>/Timp3<tm1Rkho> PMID:15322543
- Pdcd1 (programmed cell death 1): Pdcd1<tm1Hon>/Pdcd1<tm1Hon> PMID:25964334
- Fkbp1a (FK506 binding protein 1a): Fkbp1a<tm1Zuk>/Fkbp1a<tm1Zuk> PMID:9461216
- Il6 (interleukin 6): Il6<tm1Kopf>/Il6<tm1Kopf> PMID:17615358; Il6<tm1Poli>/Il6<tm1Poli> PMID:8910279
- Gnmt (glycine N-methyltransferase): Gnmt<tm1Ymac>/Gnmt<tm1Ymac> PMID:17937387
- Vsir (V-set immunoregulatory receptor): Vsir<tm1Lex>/Vsir<tm1Lex> PMID:25964334
- Pex1 (peroxisomal biogenesis factor 1): Pex1<tm1.1Hrw>/Pex1<tm1.1Hrw> PMID:31207289
- Pros1 (protein S (alpha)): Pros1<tm1.1Ansc>/Pros1<tm1.1Ansc> PMID:19567881
- Plg (plasminogen): Plg<tm1Jld>/Plg<tm1Jld> PMID:7705657
- Mst1r (macrophage stimulating 1 receptor (c-met-related tyrosine kinase)): Mst1r<tm2(Mst1r*)Sew>/Mst1r<tm2(Mst1r*)Sew> PMID:17008558
- Ada (adenosine deaminase): Ada<tm1Mw>/Ada<tm1Mw> PMID:7731963; Ada<tm1Vlr>/Ada<tm1Vlr> PMID:7670465
- Rhbdd3 (rhomboid domain containing 3): Rhbdd3<tm1Caox>/Rhbdd3<tm1Caox> PMID:23610400
- Mtf1 (metal response element binding transcription factor 1): Mtf1<tm1Wsc>/Mtf1<tm1Wsc> PMID:9582278; Mtf1<tm1Wsc>/Mtf1<tm1Wsc> PMID:15226267
- Igfbp1 (insulin-like growth factor binding protein 1): Igfbp1<tm1Taub>/Igfbp1<tm1Taub> PMID:12511596
- Pik3r1 (phosphoinositide-3-kinase regulatory subunit 1): Pik3r1<tm1Dfr>/Pik3r1<tm1Dfr> PMID:11062485; Pik3r1<tm2Dfr>/Pik3r1<tm2Dfr>
- Pafah2 (platelet-activating factor acetylhydrolase 2): Pafah2<tm1Arai>/Pafah2<tm1Arai> PMID:18024956
- Ptpn11 (protein tyrosine phosphatase, non-receptor type 11): Ptpn11<tm1Bgn>/Ptpn11<tm1Bgn> PMID:15273746; Ptpn11<tm1Bgn>/Ptpn11<+> PMID:15273746
- Rela (Rela proto-oncogene, NFKB subunit): Rela<tm2.1Gho>/Rela<tm2.1Gho> PMID:20713516
- Chd2 (chromodomain helicase DNA binding protein 2): Chd2<Gt(RRBO46)Byg>/Chd2<+> PMID:16810678
- Il27ra (interleukin 27 receptor, alpha): Il27ra<tm1Mak>/Il27ra<tm1Mak> PMID:15004160
- Tgfb1 (transforming growth factor, beta 1): Tgfb1<tm1Doe>/Tgfb1<tm1Doe> PMID:11342667
- Pkhd1: Pkhd1<tm1Gwu>/Pkhd1<tm1Gwu> PMID:18235088
- Gimap5 (GTPase, IMAP family member 5): Gimap5<tm1Wlr>/Gimap5<tm1Wlr> PMID:18796632
- Mug1 (murinoglobulin 1): Mug1<tm1Vln>/Mug1<tm1Vln> PMID:10487856
- Cyp2c70 (cytochrome P450, family 2, subfamily c, polypeptide 70): Cyp2c70<em1Utr>/Cyp2c70<em1Utr> PMID:31645370
- Ifng (interferon gamma): Ifng<tm1Yiw>/Ifng<tm1Yiw> PMID:9233639
- Slc19a3 (solute carrier family 19, member 3): Slc19a3<tm1Said>/Slc19a3<tm1Said> PMID:19879271
- G6pc1 (glucose-6-phosphatase catalytic subunit 1): G6pc1<tm1Jyc>/G6pc1<tm1Jyc> PMID:8640227
- Sidt2 (SID1 transmembrane family, member 2): Sidt2<tm1.1Hzha>/Sidt2<tm1.1Hzha> PMID:27233614
- Itgb3 (integrin beta 3): Itgb3<tm1Hyn>/Itgb3<tm1Hyn> PMID:9916135
- Slc26a1 (solute carrier family 26 (sulfate transporter), member 1): Slc26a1<tm1Mark>/Slc26a1<tm1Mark> PMID:20160351
- Flna (filamin, alpha): Flna<tm1.2Caw>/Flna<+> PMID:17172441
- Cxcl12 (C-X-C motif chemokine ligand 12): Cxcl12<tm3.1(HBEGF/EGFP)Tng>/Cxcl12<+> PMID:20850355
- Selp (selectin, platelet): Selp<tm1Bay>/Selp<tm1Bay> PMID:9329976
- Rc3h1 (RING CCCH (C3H) domains 1): Rc3h1<san>/Rc3h1<san> PMID:23451046
- Anks6 (ankyrin repeat and sterile alpha motif domain containing 6): Anks6<tm1d(KOMP)Wtsi>/Anks6<tm1d(KOMP)Wtsi> PMID:32886109
- Trex1 (three prime repair exonuclease 1): Trex1<tm1Tld>/Trex1<tm1Tld> PMID:15254239
- Ccr2 (C-C motif chemokine receptor 2): Ccr2<tm1Ifc>/Ccr2<tm1Ifc> PMID:10751350
- Scg5 (secretogranin V): Scg5<tm1Led>/Scg5<tm1Led> PMID:12021197
- Neurl3 (neuralized E3 ubiquitin protein ligase 3): Neurl3<em1Luda>/Neurl3<em1Luda> PMID:35792897
- Amacr (alpha-methylacyl-CoA racemase): Amacr<tm1Jkh>/Amacr<tm1Jkh> PMID:15016763

Further genes annotated to more specific terms (24):
Fasl, Nr1h4, Tlr4, Proc, Fga, Unc93b1, Sptb, Inha, Clca2, Stat1, Mme, Aga, Spta1, C3, Nrbf2, Krt18, Lgals3, Ikzf1, Tcra-J, Nf1, Foxp3, Il22, C5ar2, Fas

Phenotype: hepatic necrosis
morphological changes resulting from pathological death of liver tissue; usually due to irreversible damage
Identifier: MP:0001654
Synonyms: liver necrosis; necrotic liver
Parent terms: is a abnormal liver morphology
Child terms with annotated genes: multifocal hepatic necrosis (10); focal hepatic necrosis (17); diffuse hepatic necrosis (3)
